# N-acetylglucosamine 6-O-sulfotransferase activity

Organism: Xenopus laevis
Source: Gene Ontology annotations
Aspect: molecular function
Evidence codes: IEA electronic annotation

Catalysis of the reaction: 3'-phosphoadenosine 5'-phosphosulfate + N-acetyl-D-glucosamine = adenosine 3',5'-bisphosphate + N-acetyl-D-glucosamine 6-sulfate.

Genes annotated directly (2):
- chst5.L (carbohydrate (N-acetylglucosamine 6-O) sulfotransferase 5 L homeolog): enables, IEA
- chst6.L (carbohydrate (N-acetylglucosamine 6-O) sulfotransferase 6 L homeolog): enables, IEA

Identifier: GO:0001517
Synonyms: N-acetylglucosamine 6-O-sulphotransferase activity
Parent terms: is a sulfotransferase activity
